Organism: Rattus norvegicus
Source: miEAA, KEGG mature

microRNAs (5):
rno-miR-25-3p, rno-miR-30a-5p, rno-miR-34a-3p, rno-miR-34a-5p, rno-miR-652-3p

microRNA set: Notch signaling pathway
